losses
Homo sapiens, Harmonizome dataset GeneRIF Biological Term Annotations

Set type: biological term
Association: gene-biological term associations from literature-supported statements describing functions of genes
Measurement: association by literature curation

Genes (80):
HDAC11, NKX2-1, AVPR2, TTR, F5, CDH13, DRD1, SLC46A1, MYC, ATXN3, BDNF, VPS13A, RPS14, HTR1A, MCAM, TNRC6A, F2, AGER, CDKN2A, TP73, RGSL1, FBN1, MBL2, APC, FLT3,
CDC73, MYO7A, TP53, F7, SMAD4, MIR148B, BRCA1, MTHFR, APOC1, GJB2, MAPT, TERT, SLC6A4, TIMP3, TCL1A, DEFA5, PROZ, MIR31, PTEN, RGS16, KRAS, TLX1, SLC2A9, AGO2, ADGRV1,
IL10, PIK3R3, GUCA1A, COMT, SLC26A4, ANXA5, NF2, VPS35, IFNG, BIN1, CDKN2B, IL1RN, SERPINE1, STAR, ACYP2, PROC, RUNX2, FHIT, RPE65, CD74, IL1B, BAP1, USH2A, NF1, STK11,
MYCN, IGF1, SDHB, RASSF1, VIPR1
